atrioventricular node development
Canis lupus familiaris, Gene Ontology annotations

The process whose specific outcome is the progression of the atrioventricular (AV) node over time, from its formation to the mature structure. The AV node is part of the cardiac conduction system that controls the timing of ventricle contraction by receiving electrical signals from the sinoatrial (SA) node and relaying them to the His-Purkinje system.

Identifier: GO:0003162
Synonyms: AV node development
Parent terms: is a cardiac muscle tissue development; part of cardiac conduction system development
Child terms with annotated genes: atrioventricular node cell differentiation (3)
Aspect: biological process
Evidence codes: IEA electronic annotation

Genes annotated directly (1):
- NOTCH1 (notch receptor 1): involved in, IEA

Further genes annotated to more specific terms (3):
TBX5 MAML1 BMPR1A
